increased centromeric outer repeat transcript-derived siRNA level
Schizosaccharomyces pombe, PomBase single-locus phenotype annotations

A cell phenotype observed in the vegetative growth phase of the life cycle in which small interfering RNA transcripts derived from the centromere outer repeat region are present at greater levels than normal.

Identifier: FYPO:0002836
Synonyms: increased accumulation of centromeric outer repeat transcript-derived siRNA; increased centromere outer repeat transcript-derived siRNA level; increased centromeric outer repeat transcript-derived siRNA level during vegetative growth; increased level of centromeric outer repeat transcript-derived siRNA; increased level of siRNAs homologous to outer repeats
Parent terms: is a increased centromeric outer repeat transcript level; is a increased siRNA level

Genes whose perturbation gives this phenotype (15):
- csn1 (COP9/signalosome complex subunit Csn1): csn1delta (deletion, transcript expression level) PMID:25274039
- raf2 (CLRC ubiquitin ligase complex subunit Raf2): raf2delta (deletion, Chromatin immunoprecipitation experiment) PMID:23267073
- ddb1 (protein Ddb1): ddb1delta (deletion, transcript expression level) PMID:25274039
- swd22 (Set1C-histone-H3K4 methyltransferase complex subunit Swd2): swd22delta (deletion, transcript expression level) PMID:31269446; swd22-1-209 (partial_amino_acid_deletion, Not assayed or wild type, transcript expression level) PMID:31269446
- ssu72 (RNA polymerase II CTD phosphatase Ssu72): ssu72delta (deletion, transcript expression level) PMID:31269446; ssu72-1-86 (partial_amino_acid_deletion, Not assayed or wild type, transcript expression level) PMID:31269446
- raf1 (CLRC ubiquitin ligase complex WD repeat subunit Raf1/Dos1): raf1delta (deletion, Chromatin immunoprecipitation experiment) PMID:23267073
- mit1 (SHREC complex ATP-dependent chromatin remodeller Mit1): mit1delta (deletion, transcript expression level) PMID:17289569
- clr3 (class 2 histone deacetylase Clr3): clr3delta (deletion, transcript expression level) PMID:17289569
- csn2 (COP9/signalosome complex subunit Csn2): csn2delta (deletion, transcript expression level) PMID:25274039
- eri1 (double-strand siRNA ribonuclease Eri1): eri1delta (deletion, transcript expression level) PMID:16797182
- cul4 (CLRC complex subunit, cullin 4): cul4-1 (fusion_or_chimera, Not assayed or wild type, transcript expression level) PMID:18345014
- dcr1 (dicer): dcr1delta (deletion, transcript expression level) PMID:17948055
- clr1 (SHREC complex intermodule linker subunit Clr1): clr1delta (deletion, transcript expression level) PMID:17289569
- clr2 (SHREC complex subunit Clr2): clr2delta (deletion, transcript expression level) PMID:17289569
- swi6 (heterochromatin (HP1) family chromodomain protein Swi6): swi6delta (deletion, gel electrophoresis) PMID:42420319
